Organism: Canis lupus familiaris
Source: Gene Ontology annotations
Aspect: biological process
Evidence codes: IBA biological aspect of ancestor; IEA electronic annotation; ISS sequence or structural similarity

Genes annotated directly (1):
- TGFB1: involved in, IBA; IEA; ISS

Genes annotated directly: involved in, IBA; IEA (14):
ACVR1, FOXH1, ITGB5, RGCC, SMAD2, SMAD4, SMAD5, TGFB2, TGFB3, TGFBR3, WFIKKN1, WFIKKN2, ZFYVE9, ZYX

Genes annotated directly: involved in, IEA (31):
ACVRL1, ADAM9, APPL1, APPL2, ARRB2, BAMBI, BMPR1A, CDH5, CDKN2B, CITED1, CLDN5, COL3A1, ENG, FERMT2, FOS, GCNT2, JUN, LRRC32, LTBP3, NLK, PXN, SMAD1, SMAD3, SMAD7, SMAD9,
SPI1, STAT3, TGFBR1, TGFBR2, USP15, ZMIZ1

Genes annotated directly: involved in, IBA (4):
CITED2, DUSP22, GDF11, MSTN

Further genes annotated to more specific terms (1):
LOC612523

GO term: transforming growth factor beta receptor signaling pathway
The series of molecular signals initiated by an extracellular ligand binding to a transforming growth factor beta receptor on the surface of a target cell, and ending with the regulation of a downstream cellular process, e.g. transcription.
Identifier: GO:0007179
Synonyms: TGF-beta receptor signaling pathway; TGF-beta receptor signalling pathway; TGFbeta receptor signaling pathway; TGFbeta receptor signalling pathway; transforming growth factor beta receptor signalling pathway
Parent terms: is a transforming growth factor beta receptor superfamily signaling pathway; part of cellular response to transforming growth factor beta stimulus
Child terms with annotated genes: transforming growth factor beta receptor complex assembly (1)
